microRNA set: DBNDD1
Species: Homo sapiens
Database: miEAA, miRTarBase mature

microRNAs (15):
- hsa-miR-6827-5p
- hsa-miR-24-3p
- hsa-miR-920
- hsa-miR-1233-5p
- hsa-miR-4795-5p
- hsa-miR-4300
- hsa-miR-6726-5p
- hsa-miR-4284
- hsa-miR-885-3p
- hsa-miR-5591-5p
- hsa-miR-6081
- hsa-miR-4672
- hsa-miR-6090
- hsa-miR-6768-5p
- hsa-miR-6778-5p
